# positive regulation of post-translational protein modification

Organism: Rattus norvegicus
Source: Gene Ontology annotations
Aspect: biological process
Evidence codes: ISO sequence orthology

Any process that activates or increases the frequency, rate or extent of post-translational protein modification.

Genes annotated directly (1):
- Egr1 (early growth response 1): involved in, ISO

Further genes annotated to more specific terms (125):
- Ube2v1 (ubiquitin conjugating enzyme E2 V1)
- Fbxw7 (F-box and WD repeat domain containing 7)
- Sae1 (SUMO1 activating enzyme subunit 1)
- Pef1 (penta-EF hand domain containing 1)
- Stub1 (STIP1 homology and U-box containing protein 1)
- Fancm (FA complementation group M)
- Pttg1ip (PTTG1 interacting protein)
- Nop53 (NOP53 ribosome biogenesis factor)
- Mta1 (metastasis associated 1)
- Trib3 (tribbles pseudokinase 3)
- Angpt1 (angiopoietin 1)
- Cdkn2a (cyclin-dependent kinase inhibitor 2A)
- Ube2s (ubiquitin-conjugating enzyme E2S)
- Sphk1 (sphingosine kinase 1)
- Rwdd3 (RWD domain containing 3)
- Ddx3x (DEAD-box helicase 3, X-linked)
- Ube3a (ubiquitin protein ligase E3A)
- Birc2 (baculoviral IAP repeat-containing 2)
- Septin4 (septin 4)
- Dcun1d4 (defective in cullin neddylation 1 domain containing 4)
- Chfr (checkpoint with forkhead and ring finger domains)
- Hamp (hepcidin antimicrobial peptide)
- Mapk15 (mitogen-activated protein kinase 15)
- Hspa5 (heat shock protein family A (Hsp70) member 5)
- Bcl10 (BCL10, immune signaling adaptor)
- Zc3h12a (zinc finger CCCH type containing 12A)
- Ubb (ubiquitin B)
- Peli1 (pellino E3 ubiquitin protein ligase 1)
- Mapk8 (mitogen-activated protein kinase 8)
- Ubqln1 (ubiquilin 1)
- Nsmce3 (NSE3 component of SMC5/6 complex)
- Ptpn22 (protein tyrosine phosphatase, non-receptor type 22)
- Skp2 (S-phase kinase associated protein 2)
- Pias3 (protein inhibitor of activated STAT, 3)
- Fam107a (family with sequence similarity 107, member A)
- Wbp1l (WW domain binding protein 1-like)
- Tank (TRAF family member-associated NFKB activator)
- Dcun1d2 (defective in cullin neddylation 1 domain containing 2)
- Senp2 (SUMO specific peptidase 2)
- Ripk2 (receptor-interacting serine-threonine kinase 2)
- Sumo2 (small ubiquitin-like modifier 2)
- Dnajb2 (DnaJ heat shock protein family (Hsp40) member B2)
- Cav1 (caveolin 1)
- Vcp (valosin-containing protein)
- Rnf111 (ring finger protein 111)
- Rbx1 (ring-box 1)
- Hdac4 (histone deacetylase 4)
- Birc3 (baculoviral IAP repeat-containing 3)
- Marchf7 (membrane associated ring-CH-type finger 7)
- Npm1 (nucleophosmin 1)
- Uba2 (ubiquitin-like modifier activating enzyme 2)
- Spsb4 (splA/ryanodine receptor domain and SOCS box containing 4)
- Ube2d1 (ubiquitin-conjugating enzyme E2D 1)
- Rnf180 (ring finger protein 180)
- Dcun1d5 (defective in cullin neddylation 1 domain containing 5)
- Tsg101 (tumor susceptibility 101)
- Gabarap (GABA type A receptor-associated protein)
- Amer1 (APC membrane recruitment protein 1)
- Klhl40 (kelch-like family member 40)
- Ip6k2 (inositol hexakisphosphate kinase 2)
- Mapk9 (mitogen-activated protein kinase 9)
- Kdm1a (lysine demethylase 1A)
- Dcun1d1 (defective in cullin neddylation 1 domain containing 1)
- Gnl3 (G protein nucleolar 3)
- Cul3 (cullin 3)
- Phf23 (PHD finger protein 23)
- Hdac3 (histone deacetylase 3)
- Cdk5rap3 (CDK5 regulatory subunit associated protein 3)
- Cdc20 (cell division cycle 20)
- Rassf1 (Ras association domain family member 1)
- Nod2 (nucleotide-binding oligomerization domain containing 2)
- Xiap (X-linked inhibitor of apoptosis)
- Fgfr3 (fibroblast growth factor receptor 3)
- Sprtn (SprT-like N-terminal domain)
- Inava (innate immunity activator)
- Pdcd6 (programmed cell death 6)
- Pias4 (protein inhibitor of activated STAT, 4)
- Prickle1 (prickle planar cell polarity protein 1)
- Cry1 (cryptochrome circadian regulator 1)
- Ndfip1 (Nedd4 family interacting protein 1)
- Arnt (aryl hydrocarbon receptor nuclear translocator)
- Kctd10 (potassium channel tetramerization domain containing 10)
- Rnf40 (ring finger protein 40)
- Prkn (parkin RBR E3 ubiquitin protein ligase)
- Birc7 (baculoviral IAP repeat-containing 7)
- Arrb1 (arrestin, beta 1)
- Huwe1 (HECT, UBA and WWE domain containing E3 ubiquitin protein ligase 1)
- Ube2v1l1 (ubiquitin conjugating enzyme E2 V1 like 1)
- Ube2n (ubiquitin-conjugating enzyme E2N)
- Gsk3b (glycogen synthase kinase 3 beta)
- Lrrk2 (leucine-rich repeat kinase 2)
- Nmi (N-myc (and STAT) interactor)
- Dcun1d3 (defective in cullin neddylation 1 domain containing 3)
- Tnip1 (TNFAIP3 interacting protein 1)
- Pias1 (protein inhibitor of activated STAT, 1)
- Fbxo4 (F-box protein 4)
- Ahrr (aryl-hydrocarbon receptor repressor)
- Axin1 (axin 1)
- Cblb (Cbl proto-oncogene B)
- Wfs1 (wolframin ER transmembrane glycoprotein)
- Rassf5 (Ras association domain family member 5)
- Ticam1 (TIR domain containing adaptor molecule 1)
- Laptm5 (lysosomal protein transmembrane 5)
- Fbxo33 (F-box protein 33)
- Paxip1 (PAX interacting protein 1)
- Fam170a (family with sequence similarity 170, member A)
- Mycbp2 (MYC binding protein 2)
- Aimp2 (aminoacyl tRNA synthetase complex-interacting multifunctional protein 2)
- Ube2l3 (ubiquitin-conjugating enzyme E2L 3)
- Mul1 (mitochondrial E3 ubiquitin protein ligase 1)
- Hspbp1 (HSPA (Hsp70) binding protein 1)
- Ngf (nerve growth factor)
- Commd1 (copper metabolism domain containing 1)
- Tbc1d7 (TBC1 domain family, member 7)
- Psmd10 (proteasome 26S subunit, non-ATPase 10)
- Rasd2 (RASD family, member 2)
- Tollip (toll interacting protein)
- Nhlrc1 (NHL repeat containing E3 ubiquitin protein ligase 1)
- Gsk3a (glycogen synthase kinase 3 alpha)
- Traf7 (TNF receptor associated factor 7)
- Tspyl5 (TSPY-like 5)
- Fanci (FA complementation group I)
- Dnaja3 (DnaJ heat shock protein family (Hsp40) member A3)
- Ube2v2 (ubiquitin conjugating enzyme E2 V2)
- Derl1 (derlin 1)

Identifier: GO:1901875
Synonyms: activation of post-translational amino acid modification; activation of post-translational modification; activation of posttranslational amino acid modification; activation of posttranslational modification; activation of posttranslational protein modification; activation of PTM
Parent terms: is a positive regulation of protein modification process; is a regulation of post-translational protein modification
Regulates: positively regulates post-translational protein modification
Child terms with annotated genes: positive regulation of protein modification by small protein conjugation or removal (125)
